Disease: Bone Marrow Failure Syndrome 6
Species: Homo sapiens
Database: Rat Genome Database disease ontology annotations
Identifier: DOID:9003643
Synonyms: BMFS6; MDM4-RELATED DISORDER
Parent terms: is a Congenital Bone Marrow Failure Syndromes
Evidence codes: IAGP association of genotype and phenotype

Genes annotated directly (1):
- MDM4 (MDM4 regulator of p53): IAGP from ClinVar; IAGP from OMIM; IAGP from ClinVar PMID:25741868
